integumental system (part 3 of 3)
Mus musculus, Alliance of Genome Resources curated wild-type expression

Identifier: EMAPA:17524
Parent terms: is a organ system
Child terms with annotated genes: skin (4653); integumental system gland (1082); mammary gland (1040); integumental system muscle (25); physiological umbilical hernia (65); nail (10); integumental system mesenchyme (46); integumental system placode (84); integument (874); mammary gland primordium (112); skin blood vessel (3)
Aspect: anatomical structure
Further genes annotated only to more specific terms: 3402

Genes expressed here, continued:
- Nsf (N-ethylmaleimide sensitive fusion protein): (TS22, RNA in situ) PMID:14681479
- Ak3: (TS22, RNA in situ) PMID:14681479
- Setmar (SET domain without mariner transposase fusion): (TS22, RNA in situ) PMID:14681479
- Fpgs: (TS22, RNA in situ) PMID:14681479
- Gpd2: (TS22, RNA in situ) PMID:14681479
- Cpz (carboxypeptidase Z): (TS22, RNA in situ) PMID:14681479
- Ndufab1: (TS22, RNA in situ) PMID:14681479
- Kcne2: (TS22, RNA in situ) PMID:14681479
- Dars1: (TS22, RNA in situ) PMID:14681479
- Cdh19: (TS22, RNA in situ) PMID:14681479
- Cnih3: (TS22, RNA in situ) PMID:14681479
- Pold1: (TS22, RNA in situ) PMID:14681479
- Mdh2: (TS22, RNA in situ) PMID:14681479
- Ext1: (TS22, RNA in situ) PMID:14681479
- Zbtb20: (TS22, RNA in situ) PMID:14681479
- Foxn1: (TS23, RNA in situ) PMID:10559501; (TS24, RNA in situ) PMID:10559501
- Kcnj6 (potassium inwardly-rectifying channel, subfamily J, member 6): (TS22, RNA in situ) PMID:14681479
- Idh3g: (TS22, RNA in situ) PMID:14681479
- Otx2: (TS22, RNA in situ) PMID:14681479
- Dgka: (TS22, RNA in situ) PMID:14681479
- Ube2k: (TS22, RNA in situ) PMID:14681479
- Efna5: (TS22, RNA in situ) PMID:14681479
- Fabp4: (TS26, immunohistochemistry) PMID:23209378
- Ccnl2: (TS22, RNA in situ) PMID:14681479
- Kif11 (kinesin family member 11): (TS22, RNA in situ) PMID:14681479
- Usp16: (TS22, RNA in situ) PMID:14681479
- Rrm1: (TS22, RNA in situ) PMID:14681479
- Ngf: (TS22, northern) PMID:2133552
- Rcn1: (TS23, RNA in situ) PMID:21267068
- Top2a: (TS22, RNA in situ) PMID:14681479
- Bdp1: (TS22, RNA in situ) PMID:14681479
- Crls1: (TS22, RNA in situ) PMID:14681479
- Ugt1a10: (TS22, RNA in situ) PMID:14681479
- Cox7a2: (TS22, RNA in situ) PMID:14681479
- Prpf40a: (TS22, RNA in situ) PMID:14681479
- Hs6st1: (TS22, RNA in situ) PMID:14681479
- D16Ertd472e: (TS22, RNA in situ) PMID:14681479
- Th: (TS22, RNA in situ) PMID:14681479
- Spag5 (sperm associated antigen 5): (TS22, RNA in situ) PMID:14681479
- Map2k6: (TS22, RNA in situ) PMID:14681479
- Thra: (TS22, RNA in situ) PMID:14681479
- Nfia (nuclear factor I/A): (TS22, RNA in situ) PMID:14681479
- Wnt9a: (TS22, RNA in situ) PMID:14681479
- Ippk: (TS22, RNA in situ) PMID:14681479
- Maoa: (TS22, RNA in situ) PMID:14681479
- St3gal4: (TS22, RNA in situ) PMID:14681479
- Gdi2: (TS22, RNA in situ) PMID:14681479
- Bckdhb: (TS22, RNA in situ) PMID:14681479
- Foxi3: (TS22, RNA in situ) PMID:23441037
- Krt18: (TS23, immunohistochemistry) PMID:17330888
- Maged1: (TS23, RNA in situ) PMID:21267068
- Tacr3: (TS22, RNA in situ) PMID:14681479
- Ccnd1: (TS22, immunohistochemistry) PMID:14623238
- Ghrh: (TS22, RNA in situ) PMID:14681479
- Pank1: (TS22, RNA in situ) PMID:14681479
- Runx3: (TS22, RNA in situ) PMID:14681479
- Myb (Myb proto-oncogene, transcription factor): (TS22, RNA in situ) PMID:14681479
- Adcy3: (TS22, RNA in situ) PMID:14681479
- Cops2: (TS22, RNA in situ) PMID:14681479
- Sgo1: (TS22, RNA in situ) PMID:14681479
- Syt3: (TS22, RNA in situ) PMID:14681479
- Ugt1a6a: (TS22, RNA in situ) PMID:14681479
- Foxd2: (TS22, RNA in situ) PMID:14681479
- Atp7b: (TS22, RNA in situ) PMID:14681479
- Prim2: (TS22, RNA in situ) PMID:14681479
- Trip13: (TS22, RNA in situ) PMID:14681479
- Cndp1: (TS22, RNA in situ) PMID:14681479
- Slc22a4: (TS22, RNA in situ) PMID:14681479
- Fhl1: (TS22, RNA in situ) PMID:14681479
- Acadm: (TS22, RNA in situ) PMID:14681479
- Atp6v0c: (TS22, RNA in situ) PMID:14681479
- Calcb: (TS22, RNA in situ) PMID:14681479
- Ndufs7: (TS22, RNA in situ) PMID:14681479
- Tgm3: (TS22, RNA in situ) PMID:14681479
- Acsl3: (TS22, RNA in situ) PMID:14681479
- Atp5f1d: (TS22, RNA in situ) PMID:14681479
- Pde9a: (TS22, RNA in situ) PMID:14681479
- Ghitm: (TS22, RNA in situ) PMID:14681479
- Kifc5b: (TS22, RNA in situ) PMID:14681479
- Atp6v1h (ATPase, H+ transporting, lysosomal V1 subunit H): (TS22, RNA in situ) PMID:14681479
- Abcb10: (TS21, RNA in situ) PMID:10835348
- Fzd6: (TS22, RNA in situ) PMID:14681479
- Tgtp2: (TS22, RNA in situ) PMID:14681479
- Polr1a: (TS22, RNA in situ) PMID:14681479
- Abracl: (TS22, RNA in situ) PMID:14681479
- Pnp (purine-nucleoside phosphorylase): (TS22, RNA in situ) PMID:14681479
- Vars1: (TS22, RNA in situ) PMID:14681479
- Grhpr: (TS22, RNA in situ) PMID:14681479
- Dlx6: (TS22, RNA in situ) PMID:14681479
- Lpl (lipoprotein lipase): (TS22, RNA in situ) PMID:14681479
- Wnt10a: (TS22, RNA in situ) PMID:14681479
- Map3k5: (TS22, RNA in situ) PMID:14681479
- Pcsk1n: (TS22, RNA in situ) PMID:14681479
- Guk1: (TS22, RNA in situ) PMID:14681479
- Wt1: (TS22, RNA in situ) PMID:14681479
- Chrnb2 (cholinergic receptor nicotinic beta 2 subunit): (TS22, RNA in situ) PMID:14681479
- Tle1: (TS22, RNA in situ) PMID:14681479
- Atp6v1d: (TS22, RNA in situ) PMID:14681479
- Mars1 (methionine-tRNA synthetase 1): (TS22, RNA in situ) PMID:14681479
- Uqcrq: (TS22, RNA in situ) PMID:14681479
- Hk2: (TS22, RNA in situ) PMID:14681479
- Macroh2a1: (TS22, RNA in situ) PMID:14681479
- Sdha: (TS22, RNA in situ) PMID:14681479
- Smim11: (TS22, RNA in situ) PMID:14681479
- Gsto2: (TS22, RNA in situ) PMID:14681479
- Ndufa9: (TS22, RNA in situ) PMID:14681479
- Pofut2: (TS22, RNA in situ) PMID:14681479
- Ndrg2: (TS22, RNA in situ) PMID:14681479
- Pdgfa: (TS22, RNA in situ) PMID:1451656
- Ldha: (TS22, RNA in situ) PMID:14681479
- Lhx9: (TS22, RNA in situ) PMID:14681479
- Enpp2: (TS22, RNA in situ) PMID:14681479; (TS20, RNA in situ) PMID:17366625
- Rnaset2b: (TS22, RNA in situ) PMID:14681479
- Ntrk2: (TS27, immunohistochemistry) PMID:15376326; (TS25, immunohistochemistry) PMID:15376326
- Ndel1: (TS22, RNA in situ) PMID:14681479
- Chaf1b: (TS22, RNA in situ) PMID:14681479
- Nt5c2: (TS22, RNA in situ) PMID:14681479
- Elf1: (TS22, RNA in situ) PMID:14681479
- Pds5b: (TS22, RNA in situ) PMID:14681479
- Hmox2: (TS22, RNA in situ) PMID:14681479
- Pip5k1a: (TS22, RNA in situ) PMID:14681479
- Coxfa4: (TS22, RNA in situ) PMID:14681479
- Acly: (TS22, RNA in situ) PMID:14681479
- B3gnt8: (TS22, RNA in situ) PMID:14681479
- Bmi1: (TS22, RNA in situ) PMID:14681479
- Pafah1b1: (TS22, RNA in situ) PMID:14681479
- Cnih2: (TS22, RNA in situ) PMID:14681479
- Supt16: (TS22, RNA in situ) PMID:14681479
- Bub1b: (TS22, RNA in situ) PMID:14681479
- Cyc1: (TS22, RNA in situ) PMID:14681479
- Uck2: (TS22, RNA in situ) PMID:14681479
- Ivd: (TS22, RNA in situ) PMID:14681479
- Gstm2: (TS22, RNA in situ) PMID:14681479
- Syncrip: (TS22, RNA in situ) PMID:14681479
- Cnot1: (TS22, RNA in situ) PMID:14681479
- Pla2g12a: (TS22, RNA in situ) PMID:14681479
- Qprt: (TS22, RNA in situ) PMID:14681479
- Nudt2 (nudix hydrolase 2): (TS22, RNA in situ) PMID:14681479
- Igf2r: (TS23, RNA in situ) PMID:21267068
- Adcy1: (TS22, RNA in situ) PMID:14681479
- Rara (retinoic acid receptor, alpha): (TS22, RNA in situ) PMID:14681479
- Epcam (epithelial cell adhesion molecule): (TS22, RNA in situ) PMID:14681479
- Gjb2: (TS22, RNA in situ) PMID:14681479
- Tenm1: (TS22, RNA in situ) PMID:14681479
- Phgdh: (TS22, RNA in situ) PMID:14681479
- Crabp1: (TS22, RNA in situ) PMID:14681479
- Dlx5: (TS22, RNA in situ) PMID:14681479
- Nsd2: (TS22, RNA in situ) PMID:14681479
- Acss1: (TS22, RNA in situ) PMID:14681479
- Sptlc2: (TS22, RNA in situ) PMID:14681479
- Slc27a1: (TS22, RNA in situ) PMID:14681479
- Adi1: (TS22, RNA in situ) PMID:14681479
- Dars2: (TS22, RNA in situ) PMID:14681479
- Pde8a: (TS22, RNA in situ) PMID:14681479
- Lars1: (TS22, RNA in situ) PMID:14681479
- Srgap3: (TS22, RNA in situ) PMID:14681479
- Fgfr3: (TS22, RNA in situ) PMID:14681479
- Cbr3 (carbonyl reductase 3): (TS22, RNA in situ) PMID:14681479
- Cox4i2: (TS22, RNA in situ) PMID:14681479
- Satb1: (TS22, RNA in situ) PMID:14681479
- Kif5b: (TS22, RNA in situ) PMID:14681479
- Arx: (TS22, RNA in situ) PMID:14681479
- Aldh7a1: (TS22, RNA in situ) PMID:14681479
- Gmpr: (TS22, RNA in situ) PMID:14681479
- Tle3: (TS22, RNA in situ) PMID:14681479
- Hadha: (TS22, RNA in situ) PMID:14681479
- Pgk1: (TS22, RNA in situ) PMID:17626619; (TS22, RNA in situ) PMID:14681479
- Plau (plasminogen activator, urokinase): (TS22, RNA in situ) PMID:14681479
- Mageh1: (TS22, RNA in situ) PMID:14681479
- Gyg1: (TS22, RNA in situ) PMID:14681479
- Icmt: (TS22, RNA in situ) PMID:14681479
- Stag1: (TS22, RNA in situ) PMID:14681479
- Tenm2: (TS22, RNA in situ) PMID:14681479
- Cemip2: (TS22, RNA in situ) PMID:14681479
- Ddx3x: (TS22, RNA in situ) PMID:14681479
- Mtmr1: (TS22, RNA in situ) PMID:14681479
- Pkm: (TS22, RNA in situ) PMID:14681479
- Sh3bgr: (TS22, RNA in situ) PMID:14681479
- Adamts1: (TS21, RNA in situ) PMID:12049787; (TS22, RNA in situ) PMID:12049787; 2 more
- Gapdh: (TS22, RNA in situ) PMID:14681479
- Cdk5: (TS22, RNA in situ) PMID:14681479
- Ca11: (TS22, RNA in situ) PMID:14681479
- Ihh (Indian hedgehog): (TS20, RNA in situ) PMID:14623238
- Map3k14: (TS22, RNA in situ) PMID:14681479
- Prodh2: (TS22, RNA in situ) PMID:14681479
- Naa50 (N(alpha)-acetyltransferase 50, NatE catalytic subunit): (TS22, RNA in situ) PMID:14681479
- Tmem100: (TS20, knock-in reporter) PMID:20848592
- Gale (galactose-4-epimerase, UDP): (TS22, RNA in situ) PMID:14681479
- Plch2: (TS22, RNA in situ) PMID:14681479
- Gata1: (TS22, RNA in situ) PMID:14681479
- Lhx2: (TS22, RNA in situ) PMID:14681479
- Hadh: (TS22, RNA in situ) PMID:14681479
- Fzd1: (TS22, RNA in situ) PMID:14681479
- Ncoa6 (nuclear receptor coactivator 6): (TS22, RNA in situ) PMID:14681479
- Mcm2 (minichromosome maintenance complex component 2): (TS23, RNA in situ) PMID:21267068
- Hsd17b10: (TS22, RNA in situ) PMID:14681479
- Postn: (TS21, immunohistochemistry) PMID:20531985
- Rnf149: (TS22, RNA in situ) PMID:14681479
- Sephs2: (TS22, RNA in situ) PMID:14681479
- Hes3: (TS22, RNA in situ) PMID:14681479
- Sox4: (TS22, RNA in situ) PMID:14681479
- Anxa5: (TS23, RNA in situ) PMID:21267068
- Pde4dip: (TS22, RNA in situ) PMID:14681479
- Plcg1: (TS22, RNA in situ) PMID:14681479
- Grhl2: (TS22, RNA in situ) PMID:14681479
- Gng10: (TS23, RNA in situ) PMID:21267068
- Hsd3b9: (TS22, RNA in situ) PMID:14681479
- Apba2: (TS22, RNA in situ) PMID:14681479
- Thrsp: (TS22, RNA in situ) PMID:14681479
- Prkar1b: (TS22, RNA in situ) PMID:14681479
- Acaa1a: (TS22, RNA in situ) PMID:14681479
- Rtn2: (TS22, RNA in situ) PMID:14681479
- Pcx: (TS22, RNA in situ) PMID:14681479
- Acadsb: (TS22, RNA in situ) PMID:14681479
- Cry2: (TS22, RNA in situ) PMID:14681479
- Hap1 (huntingtin-associated protein 1): (TS22, RNA in situ) PMID:14681479
- Acsm3: (TS22, RNA in situ) PMID:14681479
- Pten: (TS22, RNA in situ) PMID:14681479
- Eps8l3: (TS22, RNA in situ) PMID:14681479
- Plp1: (TS22, RNA in situ) PMID:14681479
- Ndufs3: (TS22, RNA in situ) PMID:14681479
- Aldh2: (TS22, RNA in situ) PMID:14681479
- Nfib: (TS22, RNA in situ) PMID:14681479
- Siah1b: (TS22, RNA in situ) PMID:14681479
- Neo1 (neogenin): (TS22, RNA in situ) PMID:14681479
- Slc26a1: (TS22, RNA in situ) PMID:14681479
- Dkk4: (TS22, RNA in situ) PMID:14681479
- Apobec3: (TS22, RNA in situ) PMID:14681479
- Aldh1a3: (TS22, RNA in situ) PMID:14681479
- Map2k4: (TS22, RNA in situ) PMID:14681479
- Wapl: (TS22, RNA in situ) PMID:14681479
- Pcdh17: (TS22, RNA in situ) PMID:14681479
- Dpf2: (TS22, RNA in situ) PMID:14681479
- Gmpr2: (TS22, RNA in situ) PMID:14681479
- Ass1: (TS22, RNA in situ) PMID:14681479
- Atp6v1c1: (TS22, RNA in situ) PMID:14681479
- Mtr: (TS22, RNA in situ) PMID:14681479
- Otp: (TS22, RNA in situ) PMID:14681479
- Dlg1: (TS22, knock-in reporter) PMID:11238884
- Lcat (lecithin cholesterol acyltransferase): (TS22, RNA in situ) PMID:14681479
- Auts2: (TS22, RNA in situ) PMID:14681479
- Pck2: (TS22, RNA in situ) PMID:14681479
- Pde5a: (TS22, RNA in situ) PMID:14681479
- Ide: (TS22, RNA in situ) PMID:14681479
- Gtf3c2: (TS22, RNA in situ) PMID:14681479
- Uqcr11: (TS22, RNA in situ) PMID:14681479
- Cd81: (TS22, RNA in situ) PMID:14681479
- S100b: (TS22, RNA in situ) PMID:14681479
- Calm1: (TS22, RNA in situ) PMID:14681479
- Clu: (TS22, RNA in situ) PMID:14681479
- App: (TS22, RNA in situ) PMID:14681479
- Cpd: (TS22, RNA in situ) PMID:14681479
- Tecr: (TS22, RNA in situ) PMID:14681479
- Eno2: (TS22, RNA in situ) PMID:14681479
- Iars1: (TS22, RNA in situ) PMID:14681479
- Negr1: (TS22, RNA in situ) PMID:14681479
- Fgfr4: (TS22, RNA in situ) PMID:14681479
- Fasn: (TS22, RNA in situ) PMID:14681479
- H2ac19: (TS23, RNA in situ) PMID:21267068
- Syt2: (TS22, RNA in situ) PMID:14681479
- Eva1c: (TS22, RNA in situ) PMID:14681479
- Adsl: (TS22, RNA in situ) PMID:14681479
- Ahcyl1: (TS22, RNA in situ) PMID:14681479
- Fzd4: (TS22, RNA in situ) PMID:15226823
- Adamts20: (TS20, RNA in situ) PMID:12925592
- Gss: (TS22, RNA in situ) PMID:14681479
- Dld: (TS22, RNA in situ) PMID:14681479
- Kitl: (TS22, RNA in situ) PMID:14681479
- Tmod3: (TS22, RNA in situ) PMID:14681479
- Gcnt1: (TS22, RNA in situ) PMID:14681479
- Jund: (TS22, RNA in situ) PMID:14681479
- Acot1: (TS22, RNA in situ) PMID:14681479
- Nudt5: (TS22, RNA in situ) PMID:14681479
- Atp6v1b2: (TS22, RNA in situ) PMID:14681479
- Med14: (TS22, RNA in situ) PMID:14681479
- Ndufa7: (TS22, RNA in situ) PMID:14681479
- Pnrc1: (TS22, RNA in situ) PMID:14681479
- Calm3: (TS22, RNA in situ) PMID:14681479
- Son: (TS22, RNA in situ) PMID:14681479
- Pcyt2: (TS22, RNA in situ) PMID:14681479
- Comt: (TS22, RNA in situ) PMID:14681479
- Arf3: (TS22, RNA in situ) PMID:14681479
- Lrp6: (TS22, RNA in situ) PMID:14681479
- Rbm4: (TS22, RNA in situ) PMID:14681479
- Dlx1: (TS22, RNA in situ) PMID:14681479
- Drd2: (TS22, RNA in situ) PMID:14681479
- Kyat1: (TS22, RNA in situ) PMID:14681479
- Ctps2: (TS22, RNA in situ) PMID:14681479
- Hsd3b8: (TS22, RNA in situ) PMID:14681479
- Pitx2: (TS21, knock-in reporter) PMID:17166778; (TS20, knock-in reporter) PMID:17166778; 1 more
- Acsl4: (TS22, RNA in situ) PMID:14681479
- Echs1 (enoyl Coenzyme A hydratase, short chain, 1, mitochondrial): (TS22, RNA in situ) PMID:14681479
- Efna1: (TS22, RNA in situ) PMID:14681479
- Slc39a1: (TS22, RNA in situ) PMID:14681479
- Runx1t1: (TS22, RNA in situ) PMID:14681479
- Adcy9: (TS22, RNA in situ) PMID:14681479
- Acaa2: (TS22, RNA in situ) PMID:14681479
- Efna2: (TS22, RNA in situ) PMID:14681479
- Aco1: (TS22, RNA in situ) PMID:14681479
- Foxm1: (TS22, RNA in situ) PMID:14681479
- Wif1: (TS22, RNA in situ) PMID:14681479
- Foxi1: (TS22, RNA in situ) PMID:14681479
- Tcf7l1: (TS22, RNA in situ) PMID:14681479
- Cars1: (TS22, RNA in situ) PMID:14681479
- Uqcrc2: (TS22, RNA in situ) PMID:14681479
- Uncx: (TS22, RNA in situ) PMID:14681479
- Ehmt1: (TS22, RNA in situ) PMID:14681479
- Pde2a: (TS22, RNA in situ) PMID:14681479
- P3h3: (TS21, RNA in situ) PMID:19652424
- Islr2: (TS22, RNA in situ) PMID:14681479
- Hsd11b1: (TS22, RNA in situ) PMID:14681479
- Acaca: (TS22, RNA in situ) PMID:14681479
- Hcrt: (TS22, RNA in situ) PMID:14681479
- Pip5kl1: (TS22, RNA in situ) PMID:14681479
- Nuf2: (TS22, RNA in situ) PMID:14681479
- Atp5f1c: (TS22, RNA in situ) PMID:14681479
- Cdo1: (TS22, RNA in situ) PMID:14681479
- Ndufa12: (TS22, RNA in situ) PMID:14681479
- Yars2: (TS22, RNA in situ) PMID:14681479
- Nek7: (TS22, RNA in situ) PMID:14681479
- Slc6a8: (TS22, RNA in situ) PMID:14681479
- Mtmr3: (TS22, RNA in situ) PMID:14681479
- Etfa: (TS22, RNA in situ) PMID:14681479
- Adarb2: (TS22, RNA in situ) PMID:14681479
- Map2k2: (TS22, RNA in situ) PMID:14681479
- Igfbpl1: (TS22, RNA in situ) PMID:14681479
- Ak4: (TS22, RNA in situ) PMID:14681479
- Dbt: (TS22, RNA in situ) PMID:14681479
- Hspb7: (TS22, RNA in situ) PMID:14681479
- Ndufa6: (TS22, RNA in situ) PMID:14681479
- Mapk1: (TS22, RNA in situ) PMID:14681479
- Hprt1: (TS22, RNA in situ) PMID:14681479
- Snw1: (TS22, RNA in situ) PMID:14681479
- Hsd3b4: (TS22, RNA in situ) PMID:14681479
- Polr2b: (TS22, RNA in situ) PMID:14681479
- Btf3l4: (TS22, RNA in situ) PMID:14681479
- Impa1: (TS22, RNA in situ) PMID:14681479
- Dusp14: (TS22, RNA in situ) PMID:14681479
- Gas5: (TS22, RNA in situ) PMID:14681479
- Ryk: (TS22, RNA in situ) PMID:14681479
- Drd4: (TS22, RNA in situ) PMID:14681479
- Gstm4: (TS22, RNA in situ) PMID:14681479
- Lipg: (TS22, RNA in situ) PMID:14681479
- Suv39h1: (TS22, RNA in situ) PMID:14681479
- Tbr1: (TS22, RNA in situ) PMID:14681479
- Zfp503: (TS22, RNA in situ) PMID:14681479
- Gsx1: (TS22, RNA in situ) PMID:14681479
- St3gal1: (TS22, RNA in situ) PMID:14681479
- Agk (acylglycerol kinase): (TS22, RNA in situ) PMID:14681479
- Scd1 (stearoyl-Coenzyme A desaturase 1): (TS22, RNA in situ) PMID:14681479
- Mgst3: (TS22, RNA in situ) PMID:14681479
- Ifnar1: (TS22, RNA in situ) PMID:14681479
- Itpa: (TS22, RNA in situ) PMID:14681479
- Ar: (TS20, RNA in situ) PMID:9533962
- Fth1: (TS22, RNA in situ) PMID:14681479
- Nampt (nicotinamide phosphoribosyltransferase): (TS22, RNA in situ) PMID:14681479
- Lztr1: (TS22, RNA in situ) PMID:14681479
- Ebf1 (early B cell factor 1): (TS22, RNA in situ) PMID:14681479
- Fzd8 (frizzled class receptor 8): (TS22, RNA in situ) PMID:14681479
- Pcp4: (TS22, RNA in situ) PMID:14681479
- Msmo1: (TS22, RNA in situ) PMID:14681479
- Fzd3: (TS22, RNA in situ) PMID:14681479
- Sbk1: (TS22, RNA in situ) PMID:14681479
- Cdca7: (TS22, RNA in situ) PMID:14681479
- Cdh1 (cadherin 1): (TS22, RNA in situ) PMID:14681479
- Tgtp1 (T cell specific GTPase 1): (TS22, RNA in situ) PMID:14681479
- Hpgds: (TS22, RNA in situ) PMID:14681479
- Ppp2ca: (TS22, RNA in situ) PMID:14681479
- Grik1: (TS22, RNA in situ) PMID:14681479
- Mthfd2: (TS22, RNA in situ) PMID:14681479
- Iars2: (TS22, RNA in situ) PMID:14681479
- Dnmt3l: (TS22, RNA in situ) PMID:14681479
- Eya1: (TS25, RNA in situ) PMID:9817915; (TS20, RNA in situ) PMID:9817915
- Kpna4: (TS22, RNA in situ) PMID:14681479
- Ndufa10: (TS22, RNA in situ) PMID:14681479
- Slit2: (TS22, RNA in situ) PMID:14681479
- Col26a1: (TS23, RNA in situ) PMID:21267068
- Pde1c: (TS22, RNA in situ) PMID:14681479
- Slc18a2: (TS22, RNA in situ) PMID:14681479
- Acp1: (TS22, RNA in situ) PMID:14681479
- Rad54b: (TS22, RNA in situ) PMID:14681479
- Csnk2a1: (TS22, RNA in situ) PMID:14681479
- Pttg1ip: (TS22, RNA in situ) PMID:14681479
- Ddah2: (TS22, RNA in situ) PMID:14681479
- Nudc: (TS22, RNA in situ) PMID:14681479
- Wnt7b: (TS22, RNA in situ) PMID:14681479
- Neurod1: (TS22, RNA in situ) PMID:14681479
- Dnmt1: (TS22, RNA in situ) PMID:14681479
- Pak1: (TS22, RNA in situ) PMID:14681479
- E4f1: (TS22, RNA in situ) PMID:14681479
- Mthfsl: (TS22, RNA in situ) PMID:14681479
- Tgif2: (TS22, RNA in situ) PMID:14681479
- Bach1: (TS22, RNA in situ) PMID:14681479
- Unc45a: (TS23, RNA in situ) PMID:21267068
- Csrp1: (TS22, RNA in situ) PMID:14681479
- Dlx2: (TS22, RNA in situ) PMID:14681479
- Esrp1: (TS20, RNA in situ) PMID:23233200
- Enc1: (TS22, RNA in situ) PMID:14681479
- Gpam: (TS22, RNA in situ) PMID:14681479
- Llgl1: (TS22, RNA in situ) PMID:14681479
- Odc1: (TS22, RNA in situ) PMID:14681479
- Taf3: (TS22, RNA in situ) PMID:14681479
- Stk26: (TS22, RNA in situ) PMID:14681479
- Amd1 (S-adenosylmethionine decarboxylase 1): (TS22, RNA in situ) PMID:14681479
- Vars2: (TS22, RNA in situ) PMID:14681479
- Cyp51: (TS22, RNA in situ) PMID:14681479
- Fyn: (TS22, RNA in situ) PMID:14681479
- Aldoa (aldolase A, fructose-bisphosphate): (TS22, RNA in situ) PMID:14681479
- Msto1: (TS22, RNA in situ) PMID:14681479
- Ptgs1: (TS22, RNA in situ) PMID:14681479
- Acss2: (TS22, RNA in situ) PMID:14681479
- Col3a1: (TS23, RNA in situ) PMID:21267068
- Gbp2: (TS22, RNA in situ) PMID:14681479
- Nkain4: (TS22, RNA in situ) PMID:14681479
- Smc2: (TS22, RNA in situ) PMID:14681479
- Setd5: (TS22, RNA in situ) PMID:14681479
- Dusp1: (TS22, RNA in situ) PMID:14681479
- Cdk2: (TS22, RNA in situ) PMID:14681479
- Trim25: (TS22, RNA in situ) PMID:14681479
- Rrm2: (TS22, RNA in situ) PMID:14681479
- Septin7 (septin 7): (TS22, RNA in situ) PMID:14681479
- Pdhb: (TS22, RNA in situ) PMID:14681479
- Hes6 (hairy and enhancer of split 6): (TS22, RNA in situ) PMID:14681479
- Mylip: (TS22, RNA in situ) PMID:14681479
- Hnrnpdl: (TS22, RNA in situ) PMID:14681479
- Sema3a: (TS22, RNA in situ) PMID:14681479
- Ntan1: (TS22, RNA in situ) PMID:14681479
- Art1: (TS22, RNA in situ) PMID:14681479
- Cyp26b1 (cytochrome P450, family 26, subfamily b, polypeptide 1): (TS22, RNA in situ) PMID:14681479
- Tnni3: (TS22, RNA in situ) PMID:14681479
- Fech: (TS22, RNA in situ) PMID:14681479
- Vps26c (VPS26 endosomal protein sorting factor C): (TS22, RNA in situ) PMID:14681479
- Lgals3bp: (TS23, RNA in situ) PMID:21267068
- Cdh2: (TS22, RNA in situ) PMID:14681479
- Dctd (dCMP deaminase): (TS22, RNA in situ) PMID:14681479
- Tgds: (TS22, RNA in situ) PMID:14681479
- Txnip: (TS22, RNA in situ) PMID:14681479
- Epha7: (TS22, RNA in situ) PMID:14681479
- Pde3b: (TS22, RNA in situ) PMID:14681479
- Espl1: (TS22, RNA in situ) PMID:14681479
- Wnt3: (TS22, RNA in situ) PMID:14681479; (TS19, RNA in situ) PMID:24852367
- Dab1: (TS22, RNA in situ) PMID:14681479
- Cs: (TS22, RNA in situ) PMID:14681479
- Tesk2: (TS22, RNA in situ) PMID:14681479
- Hoxa9: (TS22, RNA in situ) PMID:14681479
- Dtymk (deoxythymidylate kinase): (TS22, RNA in situ) PMID:14681479
- Ntm: (TS22, RNA in situ) PMID:14681479
- Ehmt2: (TS22, RNA in situ) PMID:14681479
- Fgfr1: (TS22, RNA in situ) PMID:14681479
- Dlx3: (TS22, RNA in situ) PMID:14681479
- Dgkg: (TS22, RNA in situ) PMID:14681479
- Gabrb1: (TS22, RNA in situ) PMID:14681479
- Efna3: (TS22, RNA in situ) PMID:14681479
- L3mbtl1: (TS22, RNA in situ) PMID:14681479
- Slc27a6 (solute carrier family 27 (fatty acid transporter), member 6): (TS22, RNA in situ) PMID:14681479
- Cux1: (TS22, RNA in situ) PMID:14681479
- Polr2j: (TS22, RNA in situ) PMID:14681479
- Ifit2: (TS22, RNA in situ) PMID:14681479
- Ifit1: (TS22, RNA in situ) PMID:14681479
- Lhx3: (TS22, RNA in situ) PMID:14681479
- Grin1: (TS22, RNA in situ) PMID:14681479
- Bdh1: (TS22, RNA in situ) PMID:14681479
- Atp6v1e1: (TS22, RNA in situ) PMID:14681479
- Atp6ap1: (TS22, RNA in situ) PMID:14681479
- Adk: (TS22, RNA in situ) PMID:14681479
- Pcyox1: (TS22, RNA in situ) PMID:14681479
- Agpat3: (TS22, RNA in situ) PMID:14681479
- Gata3: (TS22, RNA in situ) PMID:14681479
- Adcy8: (TS22, RNA in situ) PMID:14681479
- Gpx1: (TS22, RNA in situ) PMID:14681479
- Fam114a2: (TS22, RNA in situ) PMID:14681479
- Urod: (TS22, RNA in situ) PMID:14681479
- Rpp14: (TS22, RNA in situ) PMID:14681479
- Mdh1: (TS22, RNA in situ) PMID:14681479
- Entpd1: (TS22, RNA in situ) PMID:14681479
- Fstl1 (follistatin-like 1): (TS23, RNA in situ) PMID:21267068
- Asl: (TS22, RNA in situ) PMID:14681479
- Ctdsp2: (TS23, RNA in situ) PMID:21267068
- Gpc3: (TS23, RNA in situ) PMID:21267068
- Arg2: (TS22, RNA in situ) PMID:14681479
- Avp: (TS22, RNA in situ) PMID:14681479
- Kremen1: (TS22, RNA in situ) PMID:14681479
- Drg1: (TS22, RNA in situ) PMID:14681479
- Dad1 (defender against cell death 1): (TS22, RNA in situ) PMID:14681479
- Kdm1b: (TS22, RNA in situ) PMID:14681479
- Lhx6: (TS22, RNA in situ) PMID:14681479
- Slc30a1: (TS22, RNA in situ) PMID:14681479
- Inpp5d: (TS22, RNA in situ) PMID:14681479
- Nf2: (TS22, RNA in situ) PMID:14681479
- Drd1: (TS22, RNA in situ) PMID:14681479
- Cdh6: (TS22, RNA in situ) PMID:14681479
- Entpd6 (ectonucleoside triphosphate diphosphohydrolase 6): (TS22, RNA in situ) PMID:14681479
- Lhx8: (TS22, RNA in situ) PMID:14681479
- Papola: (TS22, RNA in situ) PMID:14681479
